Organism: Homo sapiens
Source: Enrichr library COVID-19 Related Gene Sets 2021
Set type: gene sets from coronavirus studies: infection signatures, host interactors and screen hits
Resource: https://maayanlab.cloud/covid19/

Genes (119):
ABCA4 ADORA1 AKR1E2 APOC2 ARHGEF25 ART3 ATP4A CAMK1 CCDC81 CCL4 CCND2 CHRM2 CHRM5 CIMAP1A CLDN16 CLDN18 CLDN6 CR1 CRX CSTA CTHRC1 CXCL10 CYP2A7 CYP7A1 DAPL1
DNAH1 DNAJB8 DPEP1 EGFLAM EPHA8 ERMAP F2 F2RL3 FKBP10 FLRT1 FNDC5 FOLH1 FSHR FUT2 GBP5 GC GJA8 GLI2 GLYATL1 GP6 GPR65 GPRIN3 GSTA2 GUCY2F HEATR9
HMCN1 HSD3B2 IL13RA2 IL22RA2 JAKMIP3 KCNE4 KCNJ16 KCNK13 KCNN2 KIR3DL3 LCE3C LHX6 LRFN2 LRRC38 LYPD2 LYPD4 LYPD6 MAGEL2 MAP6 MXRA5 MYH7 MYPN OLFM4 OR1N2 OR2A25
OR2B6 OR4S1 OR8D2 OR8J1 P2RY12 P4HA3 PCDH8 PCDHA9 PCDHGB1 PENK POU4F3 PRDM9 PRR16 PTGER2 RAB37 RIMS3 RORB RPGRIP1 S100A12 SCN4A SERPINA10 SERPINI1 SIGLEC9 SLC2A9 SPARC
SRPX SULT1E1 SYNGAP1 SYP SYT1 TBC1D10C TCERG1 THNSL2 TMEM14B TNFSF4 TREX2 TRHR TRIM22 TSPYL6 UCMA VAMP1 VN1R1 VSTM2B WSCD1

Gene set: Coronavirus Perturbation; 143 Down Genes from GEN3VA Human Calu-3 2B4 cells; Accession: GSE45042 Platform: GPL6480 Entry 1
Study: GSE45042
